Set: Age-Related Cognitive Decline
Species: Homo sapiens
Database: Harmonizome dataset DisGeNET Gene-Disease Associations
Link: https://www.disgenet.org/browser/0/1/0/C0236848
Set type: disease
Association: gene-disease associations curated from genetic association studies
Measurement: genetic association by data aggregation from genome-wide association and other genetic association studies

Genes (23):
- APOE (apolipoprotein E)
- APP (amyloid beta precursor protein)
- BDNF (brain derived neurotrophic factor)
- BGLAP (bone gamma-carboxyglutamate protein)
- BMAL1 (basic helix-loop-helix ARNT like 1)
- CCL11 (C-C motif chemokine ligand 11)
- CLOCK (clock circadian regulator)
- DAO (D-amino acid oxidase)
- DEK (DEK proto-oncogene)
- ESR1 (estrogen receptor 1)
- ESR2 (estrogen receptor 2)
- HDAC3 (histone deacetylase 3)
- IGF1 (insulin like growth factor 1)
- IL1B (interleukin 1 beta)
- LRP2 (LDL receptor related protein 2)
- MAOB (monoamine oxidase B)
- PDE2A (phosphodiesterase 2A)
- PER2 (period circadian regulator 2)
- PROS1 (protein S)
- SIRT1 (sirtuin 1)
- SIRT2 (sirtuin 2)
- SOD2 (superoxide dismutase 2)
- SORL1 (sortilin related receptor 1)
